# MP_ABNORMAL_PRESYNAPSE_MORPHOLOGY

Organism: Mus musculus
Source: MSigDB 2026.2.Mm, Mammalian Phenotype Ontology

any structural anomaly of the part of a synapse that is part of the presynaptic cell

Members (71):
- 1600014C10Rik (RIKEN cDNA 1600014C10 gene)
- Ap1s2 (adaptor-related protein complex 1, sigma 2 subunit)
- Ap3m2 (adaptor-related protein complex 3, mu 2 subunit)
- Apoe (apolipoprotein E)
- Atp6v0a1 (ATPase, H+ transporting, lysosomal V0 subunit A1)
- Bsn (bassoon)
- C1qa (complement component 1, q subcomponent, alpha polypeptide)
- C3 (complement component 3)
- Cacng2 (calcium channel, voltage-dependent, gamma subunit 2)
- Camk2a (calcium/calmodulin-dependent protein kinase II alpha)
- Cdh2 (cadherin 2)
- Chp1 (calcineurin-like EF hand protein 1)
- Clcn3 (chloride channel, voltage-sensitive 3)
- Clta (clathrin light chain A)
- Cltb (clathrin light chain B)
- Col13a1 (collagen, type XIII, alpha 1)
- Cttnbp2 (cortactin binding protein 2)
- Dnajc6 (DnaJ heat shock protein family (Hsp40) member C6)
- Dnm1 (dynamin 1)
- Elovl4 (ELOVL fatty acid elongase 4)
- Eps15l1 (EGFR pathway substrate 15-like 1)
- Erc2 (ELKS/RAB6-interacting/CAST family member 2)
- Fgf22 (fibroblast growth factor 22)
- Fgf7 (fibroblast growth factor 7)
- Fgfr2 (fibroblast growth factor receptor 2)
- Fmr1 (fragile X messenger ribonucleoprotein 1)
- Gdi1 (GDP dissociation inhibitor 1)
- Igsf21 (immunoglobulin superfamily, member 21)
- Kif1a (kinesin family member 1A)
- Kif1b (kinesin family member 1B)
- Klk8 (kallikrein related-peptidase 8)
- Ldlr (low density lipoprotein receptor)
- Lnx1 (ligand of numb-protein X 1)
- Lrrtm1 (leucine rich repeat transmembrane neuronal 1)
- Madd (MAP-kinase activating death domain)
- Map6 (microtubule-associated protein 6)
- Mapt (microtubule-associated protein tau)
- Mecp2 (methyl CpG binding protein 2)
- Mical1 (microtubule associated monooxygenase, calponin and LIM domain containing 1)
- Nbea (neurobeachin)
- Nedd4 (neural precursor cell expressed, developmentally down-regulated 4)
- Pacsin1 (protein kinase C and casein kinase substrate in neurons 1)
- Pcdh17 (protocadherin 17)
- Pcdha9 (protocadherin alpha 9)
- Pclo (piccolo (presynaptic cytomatrix protein))
- Pfn2 (profilin 2)
- Pla2g6 (phospholipase A2, group VI)
- Ppfia3 (protein tyrosine phosphatase, receptor type, f polypeptide (PTPRF), interacting protein (liprin), alpha 3)
- Rapsn (receptor-associated protein of the synapse)
- Rnf13 (ring finger protein 13)
- Slc17a6 (solute carrier family 17 (sodium-dependent inorganic phosphate cotransporter), member 6)
- Slc17a7 (solute carrier family 17 (sodium-dependent inorganic phosphate cotransporter), member 7)
- Slc18a2 (solute carrier family 18 (vesicular monoamine), member 2)
- Slc1a4 (solute carrier family 1 (glutamate/neutral amino acid transporter), member 4)
- Slc30a3 (solute carrier family 30 (zinc transporter), member 3)
- Slc9a1 (solute carrier family 9 (sodium/hydrogen exchanger), member 1)
- Snap91 (synaptosomal-associated protein 91)
- Snph (syntaphilin)
- Stmn2 (stathmin-like 2)
- Ston2 (stonin 2)
- Stx1a (syntaxin 1A (brain))
- Stx1b (syntaxin 1B)
- Syde1 (synapse defective 1, Rho GTPase, homolog 1 (C. elegans))
- Syn2 (synapsin II)
- Synj1 (synaptojanin 1)
- Tmem184b (transmembrane protein 184b)
- Tnr (tenascin R)
- Trap1 (TNF receptor-associated protein 1)
- Unc13a (unc-13 homolog A)
- Vapb (vesicle-associated membrane protein, associated protein B and C)
- Vps54 (VPS54 GARP complex subunit)

Exact source: MP:0015050
